# SLC6A15

Organism: Homo sapiens
Source: miEAA, miRTarBase mature

microRNAs (3):
- hsa-miR-196b-5p
- hsa-miR-23a-3p
- hsa-miR-23b-3p
